Organism: Homo sapiens
Source: Harmonizome dataset GeneRIF Biological Term Annotations
Set type: biological term
Association: gene-biological term associations from literature-supported statements describing functions of genes
Measurement: association by literature curation

Genes (512):
TSHR, ALK, ACP3, JAK3, FOXA2, LOX, PTHLH, PLAT, MAP2K4, IL6R, PTPN11, PTPRG, HSPA5, FGFR2, CHGA, FASN, PRDX2, PCSK1, HSPD1, PRUNE2, CLDN3, HOTAIR, MCM5, TG, PCSK9,
F7, MIR335, SLC38A3, CTAG1B, TNFRSF6B, MMP7, AGER, FGF8, ERG, BPIFA1, PTP4A3, FOLR1, AURKA, ROS1, CCL7, MIR214, CYP19A1, BCL6B, LTO1, MGAT5, DSC3, KLK10, BARD1, RALA, STC2,
FLT1, WWOX, VEGFC, SCGB2A2, ANGPT2, HSP90B1, IL11RA, HGF, MIR93, BGLAP, TNFRSF11A, MICA, FOXO3, MIR222, CD24, PTEN, ANXA2, TEK, CHUK, FGFR3, ROCK2, SLCO1B3, BRAF, ACE, ERBB3,
VIM, SPP1, MIR145, CXCL8, CCL20, DNPEP, IFITM3, GJB1, TIAM1, NME1, KDR, IL18, FCGR2B, ANXA1, PTGS2, VHL, MMP9, PECAM1, SRD5A1, NUPR1, IL27, PAEP, EIF4EBP1, AKR1C2, PARP1,
TFF3, UGT1A1, CRISP3, TNFSF11, ALDH1A1, SOX10, EDNRA, BMP4, ITGAV, CAVIN3, TNFSF14, HSPE1, TTR, FABP6, ITGB8, HDAC1, BAX, PMEPA1, SLC7A5, TP63, LCN2, CLDN2, CSF1, STC1, TNFRSF10A,
CDC42, COL1A1, IDH2, ELAVL1, DICER1, TJP1, ITGB5, KIT, NOG, CD274, TAP1, MMP2, MLH1, CTNND1, STAT3, RUNX2, WSB1, TNFSF10, PTH1R, CMTM3, TYMP, MIR130B, SST, NOTCH1, HSP90AA1,
ATF2, ITGB6, ESR1, PLAU, INA, CXCL9, FANCB, PROM1, HSPB1, SLC3A2, ECM1, F2, PTK6, ERCC1, CCAT1, ONECUT1, ZNF148, MIR10B, MET, SLC5A5, IGF1R, SERPINB5, IFNB1, MUC16, CKS1B,
ANXA7, MAGEA4, CDKN2A, MCM2, DMP1, FLT4, MICB, CCN1, MAP1LC3A, IL13RA1, CCR7, NRAS, APOA1, AGTR1, TYRP1, SERPINA3, HSPA4, MMP1, PGR, RAB31, JAM3, CDH2, ABCG2, ASS1, SERPINE1,
ESR2, ALPL, FAS, ANGPTL4, COL4A6, RUNX1T1, PTGES3, FOSB, DPYD, MIR92A2, MIR34B, TF, CXCR4, RPS6, HSD3B2, EPO, CA9, BST2, GHR, GLI1, MIR146B, AKT2, PDPN, PDX1, FASLG,
HMGB1, LGALS3, FUT7, SNAI1, CXCR6, EEF1D, SMAD4, CD9, MKI67, HP, MUC1, BAG3, LDOC1, ZEB1, STOML2, CCL2, PPARGC1A, WWTR1, MMP14, ITGA6, BMP6, ADAM8, S100B, TPO, TYMS,
DAPK1, S100A6, ALCAM, ACP5, IL6, IDH1, DSC2, CCND1, EGFR, ITGB1, HSPA9, RRM1, CALR, SDC1, GATA3, CSF1R, F3, SFN, DLX6, GCG, BMP7, MIR708, CALB2, MIR183, MIR139,
CDKN1B, CD44, FAP, SOD2, XPO1, MIR141, B2M, CLDN4, HSD17B6, HRAS, CCNB1, TXN, TAP2, FHL2, TNFRSF12A, MDK, CD82, MYC, DSC1, ABCB1, MIR21, CXCL16, ZNF217, FGFR1, NKX2-1,
ITGB3, TWIST1, TP53, CTSD, KITLG, DKK1, VEGFA, SCTR, ITGA1, ICOS, ANPEP, PPP3CA, APC, PCSK2, CYP11A1, HNRNPK, DCN, IL4, JUP, LRP1, NDRG1, SIPA1, FOXA1, OCLN, HPSE,
MME, TACR1, BRS3, AZGP1, SRD5A2, PIM1, PSAP, UGT1A7, MTDH, SKP2, NFKB1, KRAS, AKR1C3, NCAM1, NFIC, ADAM23, CRIP1, CTNNA1, GPR18, LOXL2, PRPH2, ICOSLG, PIK3CA, HSD17B10, CCN3,
EDN1, BIRC7, PDGFRA, DHCR24, KLK6, NOS2, ERAS, CX3CR1, FOXP3, AR, EIF6, IL4R, MAPK7, MACC1, SERPINF1, EBAG9, KRT7, ITGA2, BRCA1, CTNNB1, IGF2BP3, CALCA, LGALS4, WFDC2, SERPINA1,
IL13, MIR205, E2F1, DLX5, VMP1, STS, MSLN, KLF4, FOLH1, MIR31, FN1, FHIT, PEBP1, SOX18, ALPQTL4, THY1, CDH11, THBS1, MSH2, CD80, PLAUR, HIF1A, GUCY2C, CADM1, BRCA2,
KISS1, CALD1, GDF15, SLC26A4, TGFB1, ILK, CDH1, CCN2, SLCO2B1, XIAP, KCNN3, AMACR, S100A11, YAP1, FUT3, MAPK1, CGB3, LAMB1, CASP3, BCL2, CAV1, MAGEA3, KRT19, ANGPT1, ADAM17,
BRK1, NKX2-2, CXADR, ABHD11, STAT5B, ABCC8, CCAT2, CTNNBIP1, MYOG, CYP17A1, BSG, PTTG1, ESD, SLC25A27, CCL1, TIMP1, CDX2, SMYD3, SPARC, MGMT, APEX1, TNFRSF11B, FGF2, MTA1, MUC4,
BRMS1, EPCAM, CCR6, CASR, NTN1, MIR451A, FGFR4, DEF6, CCR10, ACTA1, INHA, YES1, ASCL2, OPRK1, BMP2, TIMP2, FST, CXCL6, RAD51, SRC, HMOX1, NEDD9, IL23A, KDM2B, SSTR1,
ERCC4, MAPK3, CXCL12, FLOT2, TFAP2C, IDO1, ERBB2, HYAL2, CTLA4, TERT, BMI1, TNC, AKT1, RHOC, BIRC5, TNFRSF10C, GRPR, MTOR, STMN1, RASSF10, PSCA, OLFM4, VEGFD, SRF, REG4,
MEP1A, ORAI1, AGTR2, RET, EZR, CEACAM5, TKTL1, MIR34A, EZH2, UGT8, LCK, ALDH3A1

Gene set: metastases
